Organism: Caenorhabditis elegans
Source: Gene Ontology annotations
Aspect: molecular function
Further genes annotated only to more specific terms: 1364
Evidence codes: IBA biological aspect of ancestor; IEA electronic annotation; ISS sequence or structural similarity

Genes annotated directly (1):
- eri-1 (3'-5' exonuclease eri-1): enables, IEA; ISS PMID:14961122

Genes annotated directly: enables, IEA (336):
aars-1, aars-2, acin-1, akap-1, alg-1, alg-2, alg-3, alg-4, alg-5, alkb-8, aly-1, aly-2, aly-3, ascc-1, asd-1, asd-2, B0280.17, B0284.3, B0511.6, bcc-1, C02B10.4, C03D6.1, C05C8.5, C08B6.8, C24H12.4,
C25F9.2, C28H8.3, C46F11.4, C50F4.12, ccf-1, cfim-2, cgh-1, chl-1, cid-1, cmtr-1, cpb-1, cpb-2, cpb-3, cpf-2, cps-6, cpsf-1, cpsf-4, crn-3, crn-4, csr-1, cus-2, cyn-13, D1037.1, damt-1, dars-1,
dars-2, daz-1, ddb-1, ddx-10, ddx-15, ddx-17, ddx-19, ddx-23, ddx-27, ddx-35, ddx-46, ddx-52, din-1, dnj-17, dog-1, drh-1, drh-3, drr-2, E02D9.1, EEED8.12, EEED8.4, egal-1, egc-2, eif-2alpha, eif-3.G,
eif-4A3, emb-5, ergo-1, etr-1, exc-7, F07D3.3, F07E5.5, F07F6.1, F33A8.4, F33D11.10, F40F12.9, F55F8.2, F57B9.3, fan-1, fbxl-3, fox-1, fubl-1, fubl-2, fubl-3, fubl-4, fust-1, gkow-1, gld-1, glh-1, glh-2,
glh-3, glh-4, gpch-1, grld-1, gtbp-1, H05C05.1, H20J04.4, H35N09.2, hel-1, helq-1, him-6, hrde-1, hrpa-1, hrpa-2, hrpc-1, hrpf-1, hrpf-2, hrpk-1, hrpk-2, hrpl-1, hrpr-1, imph-1, inf-1, K02F3.12, K02F6.1,
K05G3.1, K07B1.7, K07H8.9, K08D12.3, K12D12.5, kars-1, laf-1, let-355, let-716, lin-28, M02B7.2, M142.8, mask-1, mel-46, melo-1, metl-5, mex-3, mina-1, mog-1, mog-4, mog-5, msi-1, mter-4, mtq-2, mtr-4,
mut-14, mut-7, mxt-1, nars-1, nars-2, ncbp-2, nfx-1, nifk-1, nono-1, nova-1, npp-19, nrd-1, nrde-3, ntl-4, nucl-1, nxf-1, pab-1, pab-2, pabp-2, panl-2, parn-1, parn-2, pes-4, phm-2, pno-1,
pnpt-1, pola-1, pold-1, pole-1, polq-1, ppw-1, ppw-2, pqe-1, prg-1, prp-9, ptb-1, R02D3.8, R05D3.8, R06C1.4, rbd-1, rbm-12, rbm-17, rbm-22, rbm-25, rbm-26, rbm-28, rbm-3.1, rbm-3.2, rbm-34, rbm-39,
rbm-42, rbm-5, rbm-7, rbmx-2, rbpl-1, rcan-1, rcq-5, rde-1, rde-12, repo-1, rev-3, rha-1, rha-2, rnh-1.0, rnh-1.1, rnh-1.2, rnh-1.3, rnh-2, rnp-1, rnp-2, rnp-3, rnp-4, rnp-5, rnp-6, rnp-7,
rnp-8, rnp-9, rpb-7, rpb-9, rpc-11, rpoa-12, rps-18, rsp-1, rsp-2, rsp-3, rsp-4, rsp-5, rsp-6, rsp-7, rsp-8, rtel-1, sacy-1, sago-1, sago-2, sap-140, sap-49, sart-3, sel-13, set-2, sfa-1,
sftb-6, sgnh-1, sig-7, skih-2, slrp-1, sluh-7, sma-9, smg-4, smgl-2, snrp-200, snrp-3, snu-23, spn-4, sqd-1, ssb-1, stip-1, sup-12, sup-26, sup-46, sym-2, T04H1.5, T07F10.3, T09F3.5, T10E9.14, T23G7.3,
T24H10.1, T26G10.1, tag-65, tdp-1, teg-4, tiar-1, tiar-2, tofu-6, tofu-7, trm-2A, tsen-2, tsen-34, uaf-1, uaf-2, unc-75, vbh-1, vgln-1, vsra-1, W02F12.4, W04A8.4, W08F4.1, wago-1, wago-10, wago-4, wago-5,
wbp-4, wrn-1, xpd-1, xrn-1, xrn-2, Y17G7B.12, Y46G5A.18, Y54E2A.4, Y54G11A.3, Y55D9A.2, Y55F3BR.1, Y56A3A.33, Y56A3A.41, Y57A10A.13, Y57G11A.5, Y57G11C.36, Y59E9AL.36, Y62E10A.24, Y69A2AR.32, Y71F9AL.1, Y79H2A.4, Y94H6A.5, ythc-2, zfh-2, zfr-1,
zgpa-1, ZK1098.3, ZK121.2, ZK1320.7, ZK512.2, ZK616.1, ZK632.14, ZK686.2, ZK973.1, znf-622, ztf-18

Genes annotated directly: enables, IEA; IBA (4):
cey-1 cey-2 cey-3 cey-4

GO term: nucleic acid binding
Binding to a nucleic acid.
Identifier: GO:0003676
Parent terms: is a binding
Child terms with annotated genes: transcription regulatory region nucleic acid binding (540); DNA binding (1028); RNA binding (586); annealing activity (2)
